# ZNF260 (zinc finger protein 260)

Organism: Homo sapiens
Source: ChEA3 tissue library, liver
Content: genes co-expressed with the factor in samples of this tissue

Co-expressed genes (300):
LRIG2, ZNF714, ZNF708, ZNF766, ZMYM4, ZNF322, ZBED5, ZNF286A, PIK3C3, ZNF283, ZNF605, CREB1, ZNF253, ZNF675, ABRAXAS1, ZNF701, ZNF772, ZNF808, ZNF737, ZNF141, ERCC6L2, TET1, ZNF566, ZNF43, ZNF28,
NBEA, ZNF254, ZNF891, ZNF426, CTDSPL2, ZNF845, TTC5, ATXN7L3B, ZNF431, ZNF829, FAM227A, MAP3K1, TMEM67, KIF27, CSNK1A1, ATF7IP, LCOR, ZNF529, ZNF518B, KIF3A, GAN, ZNF608, ZNF793, LCORL, TTN,
SMAD2, ERCC8, NSD3, DNAJB14, KRABD5, ZNF551, ZNF844, ZNF765, ZNF678, ZFP30, MAP9, DNAL1, ZNF776, SANBR, ZNF571, ZNF382, DET1, TMOD3, MINDY2, SMAD5, LNPEP, TAOK1, CSNK1G1, RPGRIP1L, PUS7L,
SMARCA5, MFAP3, KLHL9, DTWD1, ZFP90, DCAF16, ZNF154, SPTLC1, ZFP82, ZNF567, GTF2I, LRRC49, CSPG4P12, ZNF525, OBI1, ZNF14, FZD3, RCAN3, ZNF836, ZCCHC7, ATCAY, ZNF626, REST, MATR3, ZNF625,
SOX11, ANKRD36, ZNF347, ZNF677, ZNF738, ARID2, ZNF813, TMF1, MED28, XKR5, ZNF718, BICD1, ZDHHC20, DNAH14, PKD2L2, ZNF286B, MED6, PRDM5, EDRF1, FER, IQANK1, MBD5, CSNK2A1, ZNF544, ZNF519,
CTTNBP2NL, USP49, ZNF480, LRRC37BP1, SLC25A51, RP11-58E21.1, G2E3, METTL6, UBXN7, FBXW11, ANOS1, RP11-382A20.3, PWWP2A, ZNF627, RBM12B, GSTCD, ZNF880, AVL9, TCTN2, ZNF649, ZNF583, PRICKLE1, FBXL2, STAM, WDFY3,
FAR2, ZNF440, RPS6KB1, ZSCAN12, DYNC2H1, FAM149B1, TMEM167A, ZNF780B, BCLAF3, RFX3, ZNF8, TMEM209, GCC2, ZNF555, NPHP1, ZNF140, ZBTB1, AQR, UBE2Q2P2, PCDHA4, ZNF573, KDM5B, GRPEL2, SMARCAD1, ZNF146,
ZNF549, ZZZ3, ZNF354C, RABGAP1, USP33, ZNF816, TULP4, FTH1P2, RP11-1023L17.1, VEZT, CDKL5, ATRX, ZNF383, POLK, DYRK2, SBF2, C3orf38, SLC38A6, LMBR1, ZNF417, ZNF208, SSBP2, ZNF586, SENP7, ZC3H6,
ZNF468, PTPN13, EMSY, ZNF724, ZNF486, ZNF345, RNF2, RC3H2, ZNF721, CEP97, NEDD1, ZKSCAN7, STXBP4, AC025335.1, GIGYF2, SLC25A24, ZNF594, ZNF137P, BRWD1, RP11-619A10.1, SENP5, ZNF674, TCF12, OGFRL1, MAP4K5,
VPS35, ZNF420, SPECC1L-ADORA2A, TTBK2, ZNF12, DHX57, GUSBP1, RP11-9J18.1, PPP1R12A, PIAS2, AASDHPPT, CBLL1, PCDHA9, RP11-244E17.1, SENP8, ZNF681, ZNF234, RP11-252A24.2, FER1L5, BCAS4, ARPP19, RP11-255H23.2, CRISPLD1, USP3, ZNF528,
LRRC8B, ZNF543, RIC1, WARS2, LATS1, RBBP4, SMG1P6, GNPDA2, PLEKHA8, ARK2N, PREPL, WDR41, MED13L, MOB1A, ZNF235, ZNF267, POLR2B, RAB28, PHC3, METTL15, ZNF91, CERS6, TMEM231, LYPD6, SPEF2,
HLA-L, ZNF117, PABPC5, THAP9, MRTFB, ZNF585A, ZNF518A, THUMPD1, CASP8AP2, MYO9A, ZNF969P, ZNF611, SRGAP3, ACER3, EPB41L4A, PHIP, DNAAF4, WTIP, PCDH9, ZNF778, PDPR, MTRNR2L13, GUCY1A2, RAB11FIP2, DNAI4
